# GO0060389 pathway restricted smad protein phosphorylation

Organism: Mus musculus
Source: miEAA, miRWalk GO mature

microRNAs (16):
- mmu-let-7b-5p
- mmu-miR-106b-5p
- mmu-miR-122-5p
- mmu-miR-149-5p
- mmu-miR-15a-5p
- mmu-miR-17-5p
- mmu-miR-181a-5p
- mmu-miR-20a-5p
- mmu-miR-297a-5p
- mmu-miR-301b-3p
- mmu-miR-324-3p
- mmu-miR-340-5p
- mmu-miR-425-5p
- mmu-miR-541-5p
- mmu-miR-9-5p
- mmu-miR-93-5p
